brain infarction
Danio rerio, Alliance of Genome Resources disease annotations

A cerebrovascular disease that is characterized by tissue necrosis located in the brain, resulting from inadequate blood flow through the brain.

Identifier: DOID:3454
Synonyms: anterior cerebral circulation infarction; Anterior Circulation Brain Infarction; brain infarctions; Brain Venous Infarction; brain venous infarctions; posterior circulation brain infarction
Parent terms: is a stroke; is a brain ischemia; is a cerebrovascular disease
Child terms with annotated genes: cerebral infarction (255)
Evidence codes: IEA electronic annotation

Associated genes (59):
- adipoqa (adiponectin, C1Q and collagen domain containing, a): implicated via orthology, IEA based on Adipoq (Rno)
- adipoqb (adiponectin, C1Q and collagen domain containing, b): implicated via orthology, IEA based on Adipoq (Rno)
- adka (adenosine kinase a): implicated via orthology, IEA based on Adk (Rno)
- adkb (adenosine kinase b): implicated via orthology, IEA based on Adk (Rno)
- adma (adrenomedullin a): implicated via orthology, IEA based on ADM (Hsa)
- admb (adrenomedullin b): implicated via orthology, IEA based on ADM (Hsa)
- adnpb (activity dependent neuroprotector homeobox b): implicated via orthology, IEA based on Adnp (Rno)
- aldh2.1 (aldehyde dehydrogenase 2 family member, tandem duplicate 1): implicated via orthology, IEA based on ALDH2 (Hsa)
- aldh2.2 (aldehyde dehydrogenase 2 family member, tandem duplicate 2): implicated via orthology, IEA based on ALDH2 (Hsa)
- alox5ap (arachidonate 5-lipoxygenase activating protein): implicated via orthology, IEA based on ALOX5AP (Hsa)
- arrb2b (arrestin, beta 2b): marker via orthology, IEA based on Arrb2 (Rno)
- atp2b2 (ATPase plasma membrane Ca2+ transporting 2): marker via orthology, IEA based on Atp2b2 (Rno)
- becn1 (beclin 1, autophagy related): marker via orthology, IEA based on Becn1 (Rno)
- calcrla (calcitonin receptor like receptor a): marker via orthology, IEA based on Calcrl (Rno)
- cd8a (CD8 subunit alpha): marker via orthology, IEA based on Cd8a (Rno)
- cfh (complement factor H): implicated via orthology, IEA based on CFH (Hsa)
- cfhl1 (complement factor H like 1): implicated via orthology, IEA based on CFH (Hsa)
- cfhl2 (complement factor H like 2): implicated via orthology, IEA based on CFH (Hsa)
- ctsba (cathepsin Ba): marker via orthology, IEA based on Ctsb (Rno)
- ctsbb (cathepsin Bb): marker via orthology, IEA based on Ctsb (Rno)
- cyp11c1 (cytochrome P450, family 11, subfamily C, polypeptide 1): marker via orthology, IEA based on Cyp11b1 (Rno)
- cyp2r1 (cytochrome P450 family 2 subfamily R member 1): implicated via orthology, IEA based on CYP2R1 (Hsa)
- dclk2b (doublecortin like kinase 2b): marker via orthology, IEA based on Dcx (Rno)
- gzm3.2 (granzyme 3, tandem duplicate 2): marker via orthology, IEA based on Gzmb (Rno)
- hgfb (hepatocyte growth factor b): implicated via orthology, IEA based on Hgf (Rno)
- hif1aa (hypoxia inducible factor 1 subunit alpha a): implicated via orthology, IEA based on Hif1a (Rno)
- hif1ab (hypoxia inducible factor 1 subunit alpha b): implicated via orthology, IEA based on Hif1a (Rno)
- hmgb1a (high mobility group box 1a): implicated via orthology, IEA based on Hmgb1 (Rno)
- hmgb1b (high mobility group box 1b): implicated via orthology, IEA based on Hmgb1 (Rno)
- hnmt (histamine N-methyltransferase): implicated via orthology, IEA based on Hnmt (Rno)
- htr2b (5-hydroxytryptamine receptor 2B): marker via orthology, IEA based on Htr2b (Rno)
- icam3 (intercellular adhesion molecule 3): marker via orthology, IEA based on ICAM1 (Hsa)
- igf2a (insulin like growth factor 2a): marker via orthology, IEA based on Igf2 (Rno)
- igf2b (insulin like growth factor 2b): marker via orthology, IEA based on Igf2 (Rno)
- il15 (interleukin 15): marker via orthology, IEA based on IL15 (Hsa)
- il1b (interleukin 1, beta): marker via orthology, IEA based on Il1b (Rno)
- kcnk6 (potassium two pore domain channel subfamily K member 6): marker via orthology, IEA based on Kcnk6 (Rno)
- mdka (midkine a): implicated via orthology, IEA based on Mdk (Rno)
- mdkb (midkine b): implicated via orthology, IEA based on Mdk (Rno)
- meis2a (Meis homeobox 2a): marker via orthology, IEA based on Meis2 (Rno)
- mgp (matrix Gla protein): marker via orthology, IEA based on Mgp (Rno)
- mhc2daa (major histocompatibility complex class II DAA gene): implicated via orthology, IEA based on HLA-DQA1 (Hsa)
- mhc2dga (major histocompatibility complex class II DGA gene): implicated via orthology, IEA based on HLA-DQA1 (Hsa)
- mmp14a (matrix metallopeptidase 14a (membrane-inserted)): marker via orthology, IEA based on Mmp14 (Rno)
- mmp14b (matrix metallopeptidase 14b (membrane-inserted)): marker via orthology, IEA based on Mmp14 (Rno)
- mmp9 (matrix metallopeptidase 9): marker via orthology, IEA based on MMP9 (Hsa)
- msi1b (musashi RNA binding protein 1b): marker via orthology, IEA based on Msi1 (Rno)
- nes (nestin): marker via orthology, IEA based on Nes (Rno)
- pbx1b (pre-B-cell leukemia homeobox 1b): marker via orthology, IEA based on Pbx1 (Rno)
- prcp (prolylcarboxypeptidase (angiotensinase C)): marker via orthology, IEA based on Prcp (Rno)
- rbfox3a (RNA binding fox-1 homolog 3a): marker via orthology, IEA based on Rbfox3 (Rno)
- rbfox3b (RNA binding fox-1 homolog 3b): marker via orthology, IEA based on Rbfox3 (Rno)
- scn1laa (sodium channel, voltage-gated, type I-like, alpha): marker via orthology, IEA based on Scn7a (Rno)
- scn1lab (sodium channel, voltage-gated, type I like, alpha b): marker via orthology, IEA based on Scn7a (Rno)
- si:busm1-194e12.8 (si:busm1-194e12.8): implicated via orthology, IEA based on HLA-DQA1 (Hsa)
- sst6.1 (somatostatin family member 6.1): marker via orthology, IEA based on Cort (Rno)
- tnfa (tumor necrosis factor a (TNF superfamily, member 2)): marker via orthology, IEA based on Tnf (Rno)
- tpcn2 (two pore segment channel 2): marker via orthology, IEA based on Tpcn2 (Rno)
- zgc:123107 (zgc:123107): implicated via orthology, IEA based on HLA-DQA1 (Hsa)

Further genes annotated to more specific terms (243):
abcc8b, ace, agt, agxt2, aifm1, ak1, anxa1a, anxa1b, anxa1c, anxa1d, ap2b1, apaf1, apcs, apoa4a, apoa4b.1, apoa4b.2, apoba, apobb.1, apobb.2, apoea, apoeb, appa, appb, bada, badb,
baxa, bcan, bcl2a, bdnf, bhmt, bnip3, bnip3la, bnip3lb, brinp3a.1, brinp3a.2, brinp3b, c3a.1, c3a.2, c3a.4, calca, camk2a, cart2, casp3a, casp3b, casp6a, casp6b.1, casp6b.2, cbsa, cbsb, cldn5a,
creb1a, creb1b, crhb, crp3, crp4, crp5, crp6, crp7, crtc1a, csf3a, csf3b, cxcr3.1, cxcr3.3, dicer1, dnmt3aa, dnmt3ab, dynll1, egr1, egr2b, egr4, eif2s1a, eif2s1b, epcam, ephb2a, ephx2,
epoa, epob, ercc6, f2, f5, f7, f7i, fgf2, g6pd, gap43, gapdh, gch1, gch2, gdnfa, gdnfb, ghrl, glula, glulb, gpx3, grin1a, grin1b, grin2aa, grin2ba, grin2bb, grin3a,
grin3ba, grin3bb, grpel1, gsk3ba, gsna, gsnb, hamp, has2, hdac9b, hmox1a, hmox1b, hnf1a, hp, hspa4a, hspa4b, htra1a, htra1b, htra2-10, htra2-14, htra2-3, htra2-4, htra2-6, htra2-7, hvcn1, ifnphi2,
ifnphi3, il1fma, il6, irf4a, irf4b, irf4l, itga9, itgam.2, kalrna, kalrnb, kcnn4, lipg, lta, ltc4s, mag, map2, mapk1, mapk3, maptb, mhc1uba, mhc1uma, mhc1zba, mhc1zca, mhc1zda, mhc1zea,
mhc1zfa, mhc1zja, mhc2d8.45b1, mhc2dab, mhc2dbb, mhc2dcb, mhc2dgb, mthfr, mtor, mtr, myrf, naalad2, nae1, nampt4.1, ncam1a, ncam1b, ndufa13, nfe2l2a, nfkbiab, ngfa, ngfb, ngfrb, nod2, nos2a, nos2b,
notch3, nox1, npy, nr1h3, nrg1, ntrk2a, ntrk2b, ogg1, park7, parp1, pawr, pdgfra, pdgfrb, pdx1, phactr1, pla2g7, polb, pon1, pon2, prkcg, pros1, ptgis, ptprz1a, ptprz1b, rbp4,
rnasel2, rnasel3, rpl28, runx1, s100b, serpine1, serpinf1, serping1, shha, shhb, si:busm1-sl7.7, si:ch73-208g10.1, si:dkey-10b15.8, slc12a2, slc12a2l, slc1a2a, slc1a2b, slc2a1a, slc6a1b, slc9a1a, slc9a1b, snap91a, snap91b, sod1, sos1,
tbxas1, tgfb1a, th, thbd, tlr4ba, tnfb, tnfrsf11b, tnfrsf1a, tomm40, tomm40l, tyms, upp1, vegfaa, vegfab, vim, viml, xrcc1, zgc:153993
